peroxisome biogenesis disorder 9B
Homo sapiens, Alliance of Genome Resources disease annotations

A peroxisomal biogenesis disorder that is characterized by the overlapping phenotypes of neonatal adrenoleukodystrophy and infantile Refsum disease and that has material basis in homozygous or compound heterozygous mutation in the PEX7 gene on chromosome 6q23.

Identifier: DOID:0081438
Synonyms: Adult Refsum Disease, 2; PBD9B; Peroxisome biogenesis disorder, complementation group 9; Peroxisome biogenesis disorder, PEX7-related, atypical
Parent terms: is a autosomal recessive disease; is a peroxisomal biogenesis disorder; is a Refsum disease
Evidence codes: IAGP association of genotype and phenotype; IEA electronic annotation

Associated genes (1):
- PEX7 (peroxisomal biogenesis factor 7): implicated via orthology, IEA based on Pex7 (Dme) | implicated, IAGP
